# HCMV Infection

Organism: Homo sapiens
Source: Harmonizome dataset Reactome Pathways 2024
Set type: pathway
Association: protein-pathway associations from curated pathways
Measurement: association by literature curation

Genes (140):
AAAS, CBX1, CD46, CEBPD, CHMP1A, CHMP2A, CHMP2B, CHMP3, CHMP4A, CHMP4B, CHMP4C, CHMP6, CHMP7, CREB1, DAXX, DBP, DUT, DYNC1H1, DYNC1I1, DYNC1I2, DYNC1LI1, DYNC1LI2, DYNLL1, DYNLL2, EED,
EGFR, ELK1, EZH2, GPS2, H2AC1, H2AC11, H2AC12, H2AC14, H2AC18, H2AC20, H2AC21, H2AC25, H2AC4, H2AC6, H2AC7, H2BC1, H2BC11, H2BC12, H2BC13, H2BC14, H2BC15, H2BC17, H2BC18, H2BC21, H2BC26,
H2BC3, H2BC4, H2BC5, H2BC9, H3C15, H3C8, H4C1, HDAC3, HNRNPK, IRS1, ITGB1, MVB12A, MVB12B, NCOR1, NCOR2, NDC1, NFKB1, NUP107, NUP133, NUP153, NUP155, NUP160, NUP188, NUP205, NUP210,
NUP214, NUP35, NUP37, NUP42, NUP43, NUP50, NUP54, NUP58, NUP62, NUP85, NUP88, NUP93, NUP98, PCSK1, PCSK2, PML, POM121, POM121C, RAE1, RANBP2, RBBP4, RBBP7, RRM1, SEC13, SEH1L,
SNF8, SUZ12, TARBP1, TBL1X, TBL1XR1, TPR, TRIM28, TRMT1, TSG101, TUBA1A, TUBA1B, TUBA1C, TUBA3C, TUBA3E, TUBA4A, TUBA4B, TUBA8, TUBAL3, TUBB1, TUBB2A, TUBB2B, TUBB3, TUBB4A, TUBB4B, TUBB6,
TUBB8, TUBB8B, TXN, TXN2, UBAP1, UCN3, USH2A, VPS25, VPS28, VPS36, VPS37A, VPS37B, VPS37C, VPS37D, VPS4A

Link: https://reactome.org/PathwayBrowser/#/R-HSA-9609646
